Organism: Homo sapiens
Source: ChEA3 tissue library, cervix
Content: genes co-expressed with the factor in samples of this tissue

Co-expressed genes (300):
TIMM22, VCF1, FKBPL, HARS2, ZKSCAN4, ZNF777, SH3BGR, MKRN2, ZNF212, ZDHHC3, FCF1P2, CHCHD4, ATP5MF-PTCD1, PEBP1, WASF1, ZNF77, RPL5, UBE2Q1, BOD1, TNFSF4, KCTD2, DCTN2, ASB13, SSRP1, AVEN,
AC004967.7, ZNF416, PA2G4, NMT1, LSM2, ELP5, NUDT17, SMARCD1, DHRS12, RPUSD2, RP11-15K19.2, GNL3LP1, FTSJ3, INO80B, EID2, PGBD1, PRDM4, CCDC102A, MINAR1, VPS72, ZBTB9, SPR, SMYD5, POMGNT2, WBP11,
METTL13, PHF23, CMC4, SF3B2, RING1, PPP2R5D, EIF3D, PDCD2L, RAB3IL1, PIERCE1, RPS11, TPM2, UBTF, SLC61A1, UTP14A, ATP6V1G2, CHCHD6, DDX23, RPL14P1, SIRT3, LTAP1, POLR2C, RPIA, NDUFS2, INTS15,
MSL3B, PCBD1, EEF1G, CDR2, COX5A, SLC25A38, EMC6, TUFM, AC068134.10, THAP11, CDIP1, DNAL4, TFG, COPS7A, TUSC2, ERP29, ARF5, ABCF2, MRPL37, ECHS1, PARS2, THAP4, EIF2AK1, ITPA, IDH3B,
UBL4A, COPRS, C1QBP, SPATC1L, SMARCB1, BCL9, MRPL58, IGLV5-52, PACC1, ST20-MTHFS, HECTD3, ALKBH3, AMACR, RTL8A, NDUFB10, NME1, MRPL10, MCAT, USP39, SLC35C1, ERAL1, CNOT11, BUD13, HIBADH, AC084219.2,
PRPS1, SRP68, MKRN1, PEX11B, BYSL, UBL7, ERI3, CLTA, TRAPPC1, PFDN6, HIRA, EFNA4, BLOC1S4, PRADC1, RNF220, ZCCHC3, SMIM10, MRM3, NDUFA8, STRAP, UBE2M, CCT7, TMCC2, SAE1, HSBP1L1,
HDGF, ISCU, FBL, SYCE2, FAM174A, PPP1R8, MLF2, DMAC1, BORCS6, CCDC51, COA4, TMEM147, CCNP, PITHD1, DLL3, GET3, UNG, ZNF112, CCDC112, SF3A1, RPL19, SIX2, PEX14, CCDC107, CDC34,
MRPL45, MIEF1, RTF1, MRPS26, AIFM1, CUEDC2, RDH14, AC145212.2, TRAP1, MRPL54, LSM4, HTATSF1, CTDNEP1, CRTAP, LHPP, UBAP2L, AP1S1, IMMT, OTX1, ATP23, GOT2, RP11-329A14.1, MRPL2, MRFAP1, EIF3FP3,
ZNF428, NIPSNAP1, RRP9, RP11-56M3.1, B4GALT2, BAG2, DAXX, NFKBIL1, ZNF184, PRDX6, MANBAL, ODAD2, TBC1D22B, SERINC4, AC006011.4, TMEM81, TRIR, GATA5, BAMBI, PRELID1, ISOC1, AUH, PRSS16, ADGRF5P1, MON1A,
REXO2, COPS6, RBMX2, BFSP1, MDH2, RP5-1022E24.6, TBCC, PPME1, STBD1, GNL1, WBP1LP2, SRM, TSR2, DNAJC11, PAIP1, TEAD4, KCNQ4, ASS1P12, HOXD8, RP11-111H13.1, ACOT2, ZIC2, RP11-627K11.1, COMMD3-BMI1, NME4,
AATF, NAXE, RRP1B, TMEM11, B4GALT3, RNF214, ZNF202, FAM32A, GATB, SNRNP40, HOXC13, NOB1, MYDGF, MRPL34, ZNF784, CCNE1, SNRNP25, RACK1, MRPS18A, SURF2, RNF187, LSM12P1, HCCS, ATF4, RPL14,
SF3A3, ZNF30, CDK5, MRPS18B, ZBTB14, PHB1, CSTF2, YTHDF1, MRPS27, NELFE, MRPL43, NICOL1, TEAD2, CARM1, AC112497.1, ZNF48, RDH12, ZDHHC7, HNRNPF, TLCD3A, CDYL, WDR46, LCMT1, FAM24B, SLC25A6

Transcription factor: ZSCAN21 (zinc finger and SCAN domain containing 21)
